Disease: cataract
Species: Caenorhabditis elegans
Database: Alliance of Genome Resources disease annotations
Description: A lens disease characterized by clouding of the lens inside the eye which leads to a decrease in vision.
Identifier: DOID:83
Synonyms: cataracts; Lens Opacification; lens opacities; lens opacity; membranous cataract; membranous cataracts
Parent terms: is a monogenic disease; is a lens disease
Child terms with annotated genes: Kahrizi syndrome (1); Warburg micro syndrome (4); Vici syndrome (1); hypomyelinating leukodystrophy 5 (1); CASGID syndrome (3); ITM2B-related cerebral amyloid angiopathy 2 (1); neurodevelopmental disorder with cataracts, poor growth, and dysmorphic facies (1); cataract 47 (4); cataract 48 (2); foveal hypoplasia 1 (1); aniridia 1 (1); adult-onset myofibrillar myopathy 2A (6); Sengers syndrome (8); PHARC syndrome (1); congenital muscular dystrophy with cataracts and intellectual disability (1); cerebrooculofacioskeletal syndrome 2 (1); cerebrooculofacioskeletal syndrome 4 (1); cataract 6 multiple types (1); cataract 27 (1); cataract 13 with adult i phenotype (6); cataract 46 juvenile-onset (1); cataract 38 (1); cataract 30 (4); cataract 11 multiple types (1); cataract 16 multiple types (6); cataract 5 multiple types (1); cataract 21 multiple types (1); cataract 43 (1); cataract 45 (1); cataract 19 multiple types (1); cataract 31 multiple types (1); cataract 9 multiple types (10); hereditary spastic paraplegia 9A (1); hyperferritinemia-cataract syndrome (1); optic atrophy 3 (1); Ayme-Gripp syndrome (1); diabetic cataract (1); Martsolf Syndrome (1); senile cataract (19)
Evidence codes: IEA electronic annotation

Associated genes (99):
- hsp-12.2 (Heat shock protein Hsp-12.2): marker via orthology, IEA based on Cryaa (Rno), Cryab (Rno) | implicated via orthology, IEA based on Cryaa (Rno), cryaa (Dre), cryaba (Dre), cryabb (Dre)
- nuc-1 (Deoxyribonuclease-2): implicated via orthology, IEA based on Dnase2b (Mmu)
- clc-5 (Clc-like protein 5): implicated via orthology, IEA based on Lim2 (Mmu); IEA based on LIM2 (Hsa)
- poml-3 (SMP-30/Gluconolactonase/LRE-like region domain-containing protein): marker via orthology, IEA based on PON1 (Hsa)
- nola-3 (Putative H/ACA ribonucleoprotein complex subunit 3): implicated via orthology, IEA based on NOP10 (Hsa)
- vem-1 (Protein vem-1): implicated via orthology, IEA based on pgrmc1 (Dre)
- ctl-3 (Catalase): marker via orthology, IEA based on CAT (Hsa), Cat (Rno)
- skn-1 (BZIP domain-containing protein;Protein skinhead-1): implicated via orthology, IEA based on NFE2L2 (Hsa)
- T26C5.3 (Acetyl-coenzyme A transporter 1): implicated via orthology, IEA based on SLC33A1 (Hsa)
- mthf-1 (putative methylenetetrahydrofolate reductase (NADPH)): implicated via orthology, IEA based on MTHFR (Hsa)
- pbo-4 (Na(+)/H(+) exchanger protein 7): implicated via orthology, IEA based on Slc9a1 (Rno)
- hsp-16.2 (Heat shock protein hsp-16.2;SHSP domain-containing protein): implicated via orthology, IEA based on Cryaa (Rno)
- Y39G8B.2 (NADP-dependent oxidoreductase domain-containing protein): implicated via orthology, IEA based on AKR1B1 (Hsa); IEA based on AKR1B1 (Hsa), Akr1b1 (Rno)
- maf-1 (Neural retina-specific leucine zipper protein): implicated via orthology, IEA based on MAF (Hsa)
- gly-17 (GLYcosylation related): implicated via orthology, IEA based on GCNT2 (Hsa)
- gpx-3 (Glutathione peroxidase 3): implicated via orthology, IEA based on Gpx1 (Rno)
- hsp-16.11 (Heat shock protein Hsp-16.1/Hsp-16.11): implicated via orthology, IEA based on Cryaa (Rno)
- sup-17 (Disintegrin and metalloproteinase domain-containing protein 10 homolog): marker via orthology, IEA based on Adam10 (Rno)
- gpx-5 (Glutathione peroxidase): implicated via orthology, IEA based on Gpx1 (Rno)
- R09B5.11 (Facilitated glucose transporter homolog): marker via orthology, IEA based on Slc2a3 (Rno)
- zmp-6 (Peptidase metallopeptidase domain-containing protein): marker via orthology, IEA based on MMP3 (Hsa)
- xdh-1 (xanthine dehydrogenase): marker via orthology, IEA based on Xdh (Rno)
- zmp-5 (Peptidase metallopeptidase domain-containing protein): marker via orthology, IEA based on MMP3 (Hsa)
- fcp-1 (RNA polymerase II subunit A C-terminal domain phosphatase): implicated via orthology, IEA based on CTDP1 (Hsa)
- ctl-1 (Catalase-2): marker via orthology, IEA based on CAT (Hsa), Cat (Rno)
- gst-10 (Glutathione S-transferase P 10;glutathione transferase): implicated via orthology, IEA based on GSTM1 (Hsa)
- ZK1128.7 (SHSP domain-containing protein): implicated via orthology, IEA based on Cryaa (Rno), cryaa (Dre), cryaba (Dre), cryabb (Dre) | marker via orthology, IEA based on Cryaa (Rno), Cryab (Rno)
- piki-1 (Phosphatidylinositol 3-kinase piki-1): implicated via orthology, IEA based on PIK3C2A (Hsa), pik3c2a (Dre)
- gly-1 (Core-2/I-Branching enzyme): implicated via orthology, IEA based on GCNT2 (Hsa)
- Y39G8B.1 (NADP-dependent oxidoreductase domain-containing protein): implicated via orthology, IEA based on AKR1B1 (Hsa); IEA based on AKR1B1 (Hsa), Akr1b1 (Rno)
- F15E6.6 (Xanthine dehydrogenase): marker via orthology, IEA based on Xdh (Rno)
- R04B5.5 (Sorbitol dehydrogenase): implicated via orthology, IEA based on Sord (Mmu)
- ZK1058.3 (putative galactose-1-phosphate uridylyltransferase): implicated via orthology, IEA based on Galt (Rno); IEA based on GALT (Hsa)
- unc-30 (Homeobox domain-containing protein;Homeobox protein unc-30): implicated via orthology, IEA based on PITX3 (Hsa)
- gly-16 (GLYcosylation related): implicated via orthology, IEA based on GCNT2 (Hsa)
- cki-1 (Cyclin-dependent kinase inhibitor 1): implicated via orthology, IEA based on Cdkn1b (Rno)
- gpx-4 (Glutathione peroxidase): implicated via orthology, IEA based on Gpx1 (Rno)
- crim-1 (Cysteine-rich motor neuron 1 protein;Cysteine-rich motor neuron 1 protein-like): implicated via orthology, IEA based on crim1 (Dre)
- C07D8.6 (NADP-dependent oxidoreductase domain-containing protein): implicated via orthology, IEA based on AKR1B1 (Hsa), Akr1b1 (Rno); IEA based on AKR1B1 (Hsa)
- exc-15 (NADP-dependent oxidoreductase domain-containing protein): implicated via orthology, IEA based on AKR1B1 (Hsa), Akr1b1 (Rno); IEA based on AKR1B1 (Hsa)
- C35A11.4 (Major facilitator superfamily (MFS) profile domain-containing protein): marker via orthology, IEA based on Slc2a3 (Rno)
- C01G5.5 (NADP-dependent oxidoreductase domain-containing protein): implicated via orthology, IEA based on AKR1B1 (Hsa)
- gspd-1 (Glucose-6-phosphate 1-dehydrogenase): implicated via orthology, IEA based on G6pd (Rno)
- gtl-2 (LSDAT_euk domain-containing protein): implicated via orthology, IEA based on TRPM3 (Hsa), Trpm3 (Mmu)
- ZC443.1 (NADP-dependent oxidoreductase domain-containing protein): implicated via orthology, IEA based on AKR1B1 (Hsa); IEA based on AKR1B1 (Hsa), Akr1b1 (Rno)
- W02H5.8 (Triokinase/FMN cyclase): implicated via orthology, IEA based on TKFC (Hsa)
- dkc-1 (Putative H/ACA ribonucleoprotein complex subunit 4): implicated via orthology, IEA based on DKC1 (Hsa)
- hsp-16.48 (Heat shock protein Hsp-16.48/Hsp-16.49): implicated via orthology, IEA based on Cryaa (Rno), cryaa (Dre), cryaba (Dre) | marker via orthology, IEA based on Cryaa (Rno)
- fdgt-1 (Facilitated glucose transporter protein 1): marker via orthology, IEA based on Slc2a3 (Rno)
- cki-2 (Cyclin-dependent kinase inhibitor domain-containing protein): implicated via orthology, IEA based on Cdkn1b (Rno)
- gsr-1 (Glutathione reductase, mitochondrial): marker via orthology, IEA based on GSR (Hsa) | implicated via orthology, IEA based on Gsr (Rno)
- gtl-1 (TRPM SLOG domain-containing protein): implicated via orthology, IEA based on TRPM3 (Hsa), Trpm3 (Mmu)
- sod-1 (Superoxide dismutase): implicated via orthology, IEA based on SOD1 (Hsa)
- poml-4 (Arylesterase): marker via orthology, IEA based on PON1 (Hsa)
- R04B5.6 (Sorbitol dehydrogenase): implicated via orthology, IEA based on Sord (Mmu)
- sipa-1 (Rap-GAP domain-containing protein): implicated via orthology, IEA based on sipa1l3 (Dre)
- mek-2 (Dual specificity mitogen-activated protein kinase kinase mek-2): implicated via orthology, IEA based on Map2k1 (Rno)
- hsp-16.20 (SHSP domain-containing protein): implicated via orthology, IEA based on Cryaa (Rno)
- ced-3 (Cell death protein 3 subunit p17): marker via orthology, IEA based on Casp3 (Rno)
- poml-2 (Arylesterase): marker via orthology, IEA based on PON1 (Hsa)
- hsp-16.21 (SHSP domain-containing protein): implicated via orthology, IEA based on Cryaa (Rno)
- hsp-16.41 (Heat shock protein Hsp-16.41): marker via orthology, IEA based on Cryaa (Rno) | implicated via orthology, IEA based on Cryaa (Rno), cryaa (Dre), cryaba (Dre)
- cth-1 (cystathionine gamma-lyase): implicated via orthology, IEA based on Cth (Rno)
- ints-1 (Integrator complex subunit 1 RPB2-binding domain-containing protein): implicated via orthology, IEA based on ints1 (Dre)
- gcs-1 (Glutamate--cysteine ligase): implicated via orthology, IEA based on Gclc (Mmu)
- hsp-16.49 (Heat shock protein Hsp-16.48/Hsp-16.49): implicated via orthology, IEA based on Cryaa (Rno), cryaa (Dre), cryaba (Dre) | marker via orthology, IEA based on Cryaa (Rno)
- pnk-1 (Pantothenate kinase;pantothenate kinase): implicated via orthology, IEA based on PANK4 (Hsa), Pank4 (Mmu)
- fard-1 (Fatty acyl-CoA reductase): implicated via orthology, IEA based on FAR1 (Hsa)
- nhx-1 (Sodium/hydrogen exchanger): implicated via orthology, IEA based on Slc9a1 (Rno)
- hsp-12.6 (SHSP domain-containing protein): marker via orthology, IEA based on Cryaa (Rno), Cryab (Rno) | implicated via orthology, IEA based on Cryaa (Rno), cryaa (Dre), cryaba (Dre), cryabb (Dre)
- hsp-12.1 (SHSP domain-containing protein): implicated via orthology, IEA based on Cryaa (Rno), cryaa (Dre), cryaba (Dre), cryabb (Dre) | marker via orthology, IEA based on Cryaa (Rno), Cryab (Rno)
- sqv-6 (Xylosyltransferase sqv-6;protein xylosyltransferase): implicated via orthology, IEA based on XYLT2 (Hsa)
- gst-23 (Glutathione S-transferase): implicated via orthology, IEA based on GSTM1 (Hsa)
- hsf-1 (Heat shock transcription factor hsf-1): implicated via orthology, IEA based on HSF4 (Hsa), hsf4 (Dre)
- hsp-16.1 (Heat shock protein Hsp-16.1/Hsp-16.11): implicated via orthology, IEA based on Cryaa (Rno)
- let-756 (Protein let-756): marker via orthology, IEA based on FGF2 (Hsa)
- sup-12 (RRM domain-containing protein): implicated via orthology, IEA based on rbm24a (Dre)
- cth-2 (Putative cystathionine gamma-lyase 2): implicated via orthology, IEA based on Cth (Rno)
- C56G3.2 (NADP-dependent oxidoreductase domain-containing protein): implicated via orthology, IEA based on AKR1B1 (Hsa); IEA based on AKR1B1 (Hsa), Akr1b1 (Rno)
- pnk-4 (4'-phosphopantetheine phosphatase): implicated via orthology, IEA based on PANK4 (Hsa), Pank4 (Mmu)
- zig-10 (Ig-like domain-containing protein): implicated via orthology, IEA based on JAM3 (Hsa)
- vab-3 (Paired box protein 6 homolog): implicated via orthology, IEA based on PAX6 (Hsa), Pax6 (Mmu)
- sknr-1 (BZIP domain-containing protein): implicated via orthology, IEA based on NFE2L2 (Hsa)
- evl-20 (ADP-ribosylation factor-like protein 2): implicated via orthology, IEA based on ARL2 (Hsa)
- hsp-17 (SHSP domain-containing protein): implicated via orthology, IEA based on cryaa (Dre), cryaba (Dre), cryabb (Dre) | marker via orthology, IEA based on Cryab (Rno)
- F53F1.2 (NADP-dependent oxidoreductase domain-containing protein): implicated via orthology, IEA based on AKR1B1 (Hsa)
- mec-6 (Mechanosensory abnormality protein 6): marker via orthology, IEA based on PON1 (Hsa)
- gly-15 (Beta-1,3-galactosyl-O-glycosyl-glycoprotein beta-1,6-N-acetylglucosaminyltransferase 3): implicated via orthology, IEA based on GCNT2 (Hsa)
- Y37A1A.3 (Major facilitator superfamily (MFS) profile domain-containing protein): marker via orthology, IEA based on Slc2a3 (Rno)
- sod-5 (Superoxide dismutase): implicated via orthology, IEA based on SOD1 (Hsa)
- alh-13 (Glutamate 5-kinase): implicated via orthology, IEA based on ALDH18A1 (Hsa)
- F56C11.3 (Sulfhydryl oxidase): implicated via orthology, IEA based on GFER (Hsa)
- hsp-12.3 (SHSP domain-containing protein): implicated via orthology, IEA based on Cryaa (Rno), cryaa (Dre), cryaba (Dre), cryabb (Dre) | marker via orthology, IEA based on Cryaa (Rno), Cryab (Rno)
- gly-18 (GLYcosylation related): implicated via orthology, IEA based on GCNT2 (Hsa)
- gly-19 (C-type lectin domain-containing protein): implicated via orthology, IEA based on GCNT2 (Hsa)
- ctl-2 (Peroxisomal catalase 1): marker via orthology, IEA based on CAT (Hsa), Cat (Rno)
- gad-3 (putative aldehyde oxidase gad-3): marker via orthology, IEA based on Xdh (Rno)
- gon-2 (LSDAT_euk domain-containing protein;Transient receptor potential channel): implicated via orthology, IEA based on TRPM3 (Hsa), Trpm3 (Mmu)
- F53H8.3 (Major facilitator superfamily (MFS) profile domain-containing protein): marker via orthology, IEA based on Slc2a3 (Rno)

Further genes annotated to more specific terms (49):
- hsp-1 (Heat shock protein hsp-1)
- F56A4.3 (GST N-terminal domain-containing protein)
- ifb-2 (Intermediate filament protein ifb-2)
- gst-25 (Glutathione S-transferase)
- ant-1.4 (ADP/ATP translocase)
- unc-45 (UNC-45/Cro1/She4 central domain-containing protein)
- mct-6 (Major facilitator superfamily (MFS) profile domain-containing protein)
- ftn-2 (Ferritin)
- mct-3 (Major facilitator superfamily (MFS) profile domain-containing protein)
- tiam-1 (DH domain-containing protein)
- atm-1 (Serine/threonine-protein kinase ATM)
- dnbp-1 (SH3 domain-containing GRB2-like protein;SH3 domain-containing protein)
- gst-1 (Glutathione S-transferase P)
- glna-1 (glutaminase)
- lem-2 (LEM protein 2)
- R04F11.5 (Mitochondrial import inner membrane translocase subunit Tim29)
- F56A4.4 (GST N-terminal domain-containing protein)
- sir-2.1 (NAD-dependent protein deacetylase sir-2.1)
- ant-1.2 (ADP/ATP translocase)
- srdf-3 (Polyprenal reductase)
- inpp-5K (Inositol polyphosphate 5-phosphatase)
- abhd-12 (Serine aminopeptidase S33 domain-containing protein)
- vab-1 (Ephrin receptor 1)
- mua-6 (Intermediate filament protein ifa-2)
- ant-1.3 (ADP/ATP translocase)
- glna-2 (Putative glutaminase 2;glutaminase)
- ifa-1 (Intermediate filament protein A;Intermediate filament protein ifa-1)
- C47E12.2 (ADP/ATP translocase)
- glna-3 (Putative glutaminase 3)
- rab-18 (Ras-related protein Rab-18)
- ifa-3 (Intermediate filament protein ifa-3)
- mct-4 (MFS domain-containing protein;Major facilitator superfamily (MFS) profile domain-containing protein)
- xpd-1 (General transcription and DNA repair factor IIH helicase subunit XPD)
- H43I07.1 (OPA3-like protein;Peroxin-14)
- D1069.3 (COP9 signalosome complex subunit 3;Hyccin)
- Y45G12C.3 (GST N-terminal domain-containing protein)
- epg-5 (Ectopic P granules protein 5)
- mct-5 (Major facilitator superfamily (MFS) profile domain-containing protein)
- itm-2 (Integral membrane protein 2)
- vps-32.1 (Charged multivesicular body protein 4b)
- F25B4.7 (ADP/ATP translocase)
- ant-1.1 (ADP/ATP translocase)
- tbc-20 (Rab-GAP TBC domain-containing protein)
- wrn-1 (ATP-dependent helicase wrn-1)
- gst-41 (glutathione transferase)
- F52C9.3 (uncharacterized protein)
- rbg-1 (Rab3 GTPase-activating protein catalytic subunit)
- rbg-2 (Rab3 GTPase-activating protein regulatory subunit)
- ercc-1 (ERCC1-like central domain-containing protein)
